Organism: Homo sapiens
Source: Harmonizome dataset GeneRIF Biological Term Annotations
Set type: biological term
Association: gene-biological term associations from literature-supported statements describing functions of genes
Measurement: association by literature curation

Genes (8):
CTPS1 CDKN2A ABCA4 SLC25A1 ODC1 KDR PRKACA CGB3

Gene set: ctp
